HP_CUTANEOUS_SYNDACTYLY_OF_TOES
Homo sapiens, MSigDB 2026.2.Hs, Human Phenotype Ontology

Cutaneous syndactyly of toes. A soft tissue continuity in the anteroposterior axis between adjacent foot digits that involves at least half of the proximodistal length of one of the two involved digits; or, a soft tissue continuity in the A/P axis between two digits of the foot that does not meet the prior objective criteria. [https://orcid.org/0000-0002-0736-9199, PMID:19125433]

Exact source: HP:0010621

Members (51):
NECTIN4, FGFR1, HYAL2, ATP9A, RNU5B-1, ZRSR2, MCTP2, CRNKL1, TOP2B, PSMD12, EBF3, FEM1B, GJA1, FAAP100, DYRK1A, TRRAP, NOG, FAT4, PRKD1, CREBBP, GTF3C3, HOXD13, MECP2, FGF9, SMARCAD1,
MYH8, CAMTA1, SMOC1, SLC13A1, FGFR2, TM2D3, DEAF1, CACNA1C, FGF16, DHCR7, BCOR, SC5D, TBC1D32, GABRA3, SCARF2, RPL10, EP300, IQCE, MAP3K20, TP63, SVBP, CILK1, SLC39A8, MAU2, GLI3,
NECTIN1
